glyoxylate cycle
Candida albicans SC5314, Gene Ontology annotations

A modification of the TCA cycle occurring in some plants and microorganisms, in which isocitrate is cleaved to glyoxylate and succinate. Glyoxylate can then react with acetyl-CoA to form malate.

Identifier: GO:0006097
Synonyms: glyoxylate bypass
Parent terms: is a carbohydrate metabolic process; is a glyoxylate metabolic process
Aspect: biological process
Evidence codes: IBA biological aspect of ancestor; IMP mutant phenotype; ISS sequence or structural similarity

Genes annotated directly (3):
- FOX2 (bifunctional hydroxyacyl-CoA dehydrogenase/enoyl-CoA hydratase): acts upstream of or within, IMP PMID:18832312
- ICL1 (isocitrate lyase 1): acts upstream of or within, IMP PMID:11452311; ISS PMID:11452311; ISS PMID:12794933
- MLS1 (malate synthase): acts upstream of or within, ISS PMID:11452311 | involved in, IBA
